vascular hemostatic disease
Mus musculus, Alliance of Genome Resources disease annotations

Pathological processes involving the integrity of blood circulation. Hemostasis depends on the integrity of BLOOD VESSELS, blood fluidity, and BLOOD COAGULATION. Majority of the hemostatic disorders are caused by disruption of the normal interaction between the VASCULAR ENDOTHELIUM, the plasma proteins (including BLOOD COAGULATION FACTORS), and PLATELETS.

Identifier: DOID:484
Synonyms: Hemostatic Disorder; hemostatic disorders; Vascular Hemostatic Disorder; vascular hemostatic disorders
Parent terms: is a vascular disease; is a hemorrhagic disease
Child terms with annotated genes: lymphoplasmacytic lymphoma (7); IgA vasculitis (16); hereditary hemorrhagic telangiectasia (7); Ehlers-Danlos syndrome (29); scurvy (1); pseudoxanthoma elasticum (11); cryoglobulinemia (10); cavernous hemangioma (19); multiple myeloma (114)
Evidence codes: IEA electronic annotation

Associated genes (1):
- Fga (fibrinogen alpha chain): implicated via orthology, IEA based on fga (Dre)

Further genes annotated to more specific terms (194):
Mtr, Stk24, Gstp2, Tnxb, Tgfb1, Pf4, Gstm6, Cfhr1, Cyp2d9, Stk25, Plod1, H19, B2m, Polr1g, Ccnd1, Nox1, Il5, Maf, C1rb, Cyp2c50, Ifnl2, C1s1, Cdc42bpg, Cxcr4, Mir155,
Tert, Xylt2, Ccl2, Flna, Cyp2d26, Bmp10, Gpx1, Cdkn2a, Ercc1, Ccm2, Mmp2, Hfe, Hk1, Kras, Abcb1a, Dis3, B4galt7, Vegfa, Krit1, Il6, Flt3l, Tfrc, Eng, Xrcc4, Eln,
Zfp469, Il10, Nono, Kng2, Cyp2c29, Rnf213, Nras, Tnf, Lig4, Xdh, Rbp1, Ctla4, Pramel13, Cyp2d40, Agt, Col5a1, Thbs2, Gstm3, Cyp2d12, Xrcc5, Fasl, Apoe, Col5a2, Il1rn, Col1a2,
Mthfr, Fcgr2b, Stk26, Cbx7, Cd40, Ccnd2, Flt1, Pml, Slc39a13, C1s2, Chst14, H2-Aa, Cyp2d11, Fcgr4, Mefv, Pten, Alb, Cdkn2b, Gstp3, Irf4, Cdc42bpb, Aebp1, Igf2r, Fto, Prdm5,
Met, Dse, Sod2, Cdc42, Cyp2c37, Mtrr, Fkbp14, Chi3l1, Cyp1a1, Atp7a, Cbl, Xrcc3, Ace, Sparc, Cyp2d34, Col3a1, Dcn, Spp1, Nfkbia, Smad4, Tslp, Gstt1, Tnfrsf17, Il4ra, Abcb1b,
Col1a1, Ercc2, Trp53, Adamts2, Cyp2c38, Cxcl10, Ranbp2, Xylt1, Mir320, Kdr, Myd88, Il27, Cd86, Irf8, Exosc2, Ptgis, Cyp2d10, Gstp1, Mir17, Cyp2c39, Map3k3, Il1b, Cat, Tcn2, Robo1,
Gulo, Hmox1, Gstm2, Ifnl3, Nqo1, Cd40lg, Gstm1, Tyms, Plat, Ccl12, Pdcd10, Atp7b, Abcc6, Kng1, Il1a, Cd46, Igf1, Notch2, Lum, Cdc42bpa, Lox, Ccnd3, Tnfrsf10b, Xpo5, Fcgr3,
C1ra, Pik3ca, Gpx3, Cyp2d22, Bcl2l10, Gdf2, Ggcx, Enpp1, Abcg3, Fgg, Ephx1, Icam1, Acvrl1, Ccn1, B3galt6, Dsg2, Myc, Pon1, Abcg2
